Factor: COPS2 (COP9 signalosome subunit 2)
Species: Homo sapiens
Database: GTRD 20.06
Method: at least one ChIP-seq meta-cluster of the factor in the promoter, -1000 to +100 bp from the transcription start site

Bound genes (2):
MSMO1, SREBF2
